Compound: Pyocyanin
Species: Homo sapiens
Database: DSigDB
Evidence: text mining of abstracts

Genes named with it (2):
- PRDX2 (peroxiredoxin 2): PMID 19850882, 22876175, 21193347, 21446164, 19960337, 24307284
- OPTN (optineurin): PMID 22570791, 24002221, 24002221, 24499192, 23525265, 23525265
